# GO0048667 cell morphogenesis involved in neuron differentiation

Organism: Homo sapiens
Source: miEAA, miRWalk GO mature

microRNAs (28):
hsa-miR-149-5p, hsa-miR-21-5p, hsa-miR-106b-5p, hsa-miR-335-5p, hsa-miR-17-5p, hsa-miR-20a-5p, hsa-miR-23b-3p, hsa-miR-130b-3p, hsa-miR-124-3p, hsa-miR-615-3p, hsa-miR-675-5p, hsa-miR-199b-5p, hsa-miR-215-5p, hsa-miR-26a-5p, hsa-miR-212-3p, hsa-miR-26b-5p, hsa-miR-106a-5p, hsa-miR-100-5p, hsa-miR-23a-3p, hsa-miR-99a-5p, hsa-miR-192-5p, hsa-miR-93-5p, hsa-miR-92a-3p, hsa-miR-222-3p, hsa-let-7b-5p,
hsa-miR-524-5p, hsa-miR-296-3p, hsa-miR-132-3p
